Gene class: Cell line expression cluster 63: Non-specific - Protein processing
Species: Homo sapiens
Database: Human Protein Atlas

Genes (236):
DEPDC4, SLC49A4, LAPTM4A, SERP1, HSP90B1, DYNLT2B, RYK, PARL, DCUN1D1, KPNA4, RPN2, SLC25A36, GUSB, ATP6V1A, KLHL24, RUVBL1, ERP44, RAB43, MOGS, NIT2, CREB3L2, TMEM41A, KPNA1, GMPS, MAN2B2,
SIL1, DNAJC3, SDF2L1, RNF168, ZDHHC23, ACAD9, GMPPA, RAB7A, ERLEC1, COPG1, ATP11B, EIF4G1, ISY1-RAB43, NCK1, WDR5B, GOLGB1, PPIB, NCBP2, PDIA3, XXYLT1, SMC4, IQCB1, CALR, MBD4, FYTTD1,
NDUFB4, ISY1, MCM2, BBX, NOMO2, MAP3K13, FAM131A, PLPP5, GANAB, POGLUT1, NAA50, OSTC, ZNF148, NCBP2AS2, MCEE, MBNL1, SNX4, KDELR1, GORASP2, EMC7, SELENOT, ATP13A3, NUDT16, QPCTL, SKIL,
LSG1, OPA1, DNASE2, ECT2, RPN1, CDV3, MYNN, CEP19, UMPS, HSPBAP1, HYOU1, MAGEF1, MLF1, POLR2H, COMMD2, ATR, DHFR2, ABHD10, PIGX, UGGT1, ATG3, HSPA13, UBXN7, MRPS22, LRCH3,
CEP63, DNAJB9, COX17, B3GAT3, FBXO45, TXNDC15, ERP29, MCCC1, MANF, SRPRA, NUCB1, TFG, RFC4, ACTL6A, PIK3R4, SLC33A1, MYDGF, TMED3, MRPL47, GTF2E1, TOMM70, HLTF, STAG1, YEATS2, DNAJC13,
SRPRB, EIF2B5, ATP2C1, PRDX4, PIK3CA, PRRC1, RSRC1, ZXDC, CEP97, SELENOS, PDIA4, COPB2, SENP2, PCCB, PPP1R2, ZNF639, ENSG00000283149, SEC61A1, MISO1, TRMT10C, RPL39L, DZIP3, ALG3, ZBTB11, CHID1,
HSPA5, NMD3, LRRC58, CNPY2, TMED10, DVL3, FXR1, ASTE1, NDUFB5, EIF4A2, SEC24D, MIX23, ENSG00000283765, SEC24A, FICD, CKAP4, SPICE1, SLC35A5, ATRAID, SIAH2, PDCD10, QTRT2, EIF2A, EEF1AKMT4, RASA2,
PLOD1, TOPBP1, WDR53, IFT80, CNBP, DHX36, DDOST, TIMMDC1, FKBP2, SSR1, SLC41A3, DNAJC19, ARMC8, POLQ, U2SURP, DIPK2A, FNDC3B, ANAPC13, PCNP, GFM1, LMAN2, AGA, TBCCD1, RRBP1, PDIA6,
SENP5, AP2M1, CYP20A1, TTC14, PAK2, STT3A, PFN2, TMEM39A, USP13, SEC22A, MFN1, ABCF3, VPS8, SEC62, PHC3, BET1L, CIP2A, P4HB, CHCHD6, PCYT1A, UBA5, TMED9, DBR1, EIF5A2, ACAP2,
TMEM214, SLC39A7, RNF13, MRPL3, MAN1B1, EXT2, ADPGK, DNAJB11, TBL1XR1, PDIA5, SEL1L
